Set: MP_THYMUS_ATROPHY
Species: Mus musculus
Database: MSigDB 2026.2.Mm, Mammalian Phenotype Ontology
Description: acquired diminution of the size of the thymus associated with wasting as from death and reabsorption of cells, diminished cellular proliferation, decreased cellular volume, pressure, ischemia, malnutrition, reduced function or malfunction, or hormonal changes
Exact source: MP:0003644

Members (53):
- Abl1 (Abl proto-oncogene 1, non-receptor tyrosine kinase)
- Aire (autoimmune regulator)
- Apex2 (apurinic/apyrimidinic endonuclease 2)
- Bcl2 (B cell leukemia/lymphoma 2)
- Braf (B-Raf proto-oncogene, serine/threonine kinase)
- Cacna1a (calcium channel, voltage-dependent, P/Q type, alpha 1A subunit)
- Cd2ap (CD2-associated protein)
- Cdk6 (cyclin dependent kinase 6)
- Csf1 (colony stimulating factor 1 (macrophage))
- Ctsd (cathepsin D)
- Ctsl (cathepsin L)
- Cycs (cytochrome c, somatic)
- Dab1 (disabled 1)
- Dhrs7b (dehydrogenase/reductase 7B)
- Dnajc11 (DnaJ heat shock protein family (Hsp40) member C11)
- Eef1a2 (eukaryotic translation elongation factor 1 alpha 2)
- Fas (Fas cell surface death receptor)
- Fbxo7 (F-box protein 7)
- Fen1 (flap structure specific endonuclease 1)
- Fgf23 (fibroblast growth factor 23)
- Fzd9 (frizzled class receptor 9)
- Gimap5 (GTPase, IMAP family member 5)
- Glra1 (glycine receptor, alpha 1 subunit)
- Gnas (GNAS complex locus)
- Hr (Hr, lysine demethylase and nuclear receptor corepressor)
- Htra2 (HtrA serine peptidase 2)
- Hydin (HYDIN, axonemal central pair apparatus protein)
- Ifng (interferon gamma)
- Kitl (kit ligand)
- Kl (klotho)
- Lck (lck proto-oncogene, Src family tyrosine kinase)
- Lmna (lamin A)
- Nfkb2 (nuclear factor of kappa light polypeptide gene enhancer in B cells 2, p49/p100)
- Nfkbia (nuclear factor of kappa light polypeptide gene enhancer in B cells inhibitor, alpha)
- Parl (presenilin associated, rhomboid-like)
- Ptpn2 (protein tyrosine phosphatase, non-receptor type 2)
- Ptpn6 (protein tyrosine phosphatase, non-receptor type 6)
- Relb (Relb proto-oncogene, NFKB subunit)
- Rora (RAR-related orphan receptor alpha)
- Rrm2b (ribonucleotide reductase M2 B (TP53 inducible))
- Socs1 (suppressor of cytokine signaling 1)
- Stk36 (serine/threonine kinase 36)
- Stub1 (STIP1 homology and U-Box containing protein 1)
- Tcirg1 (T cell, immune regulator 1, ATPase, H+ transporting, lysosomal V0 protein A3)
- Tdp2 (tyrosyl-DNA phosphodiesterase 2)
- Ten1 (TEN1 telomerase capping complex subunit)
- Tle4 (transducin-like enhancer of split 4)
- Tomm5 (translocase of outer mitochondrial membrane 5)
- Tpp2 (tripeptidyl peptidase II)
- Traf2 (TNF receptor-associated factor 2)
- Traf6 (TNF receptor-associated factor 6)
- Twist2 (twist basic helix-loop-helix transcription factor 2)
- Twsg1 (twisted gastrulation BMP signaling modulator 1)
